Organism: Homo sapiens
Source: miEAA, NPInter precursor

microRNAs (2):
- hsa-mir-1301
- hsa-mir-6838

microRNA set: RPS5
